GO term: negative regulation of viral life cycle
Species: Macaca mulatta
Database: Gene Ontology annotations
Description: Any process that stops, prevents or reduces the frequency, rate or extent of viral life cycle.
Identifier: GO:1903901
Synonyms: down regulation of viral life cycle; down-regulation of viral life cycle; downregulation of viral life cycle
Parent terms: is a negative regulation of viral process; is a regulation of viral life cycle
Regulates: negatively regulates viral life cycle
Child terms with annotated genes: negative regulation of intracellular transport of viral material (2)
Aspect: biological process
Evidence codes: IEA electronic annotation

Genes annotated directly (2):
- ARK2N (arkadia (RNF111) N-terminal like PKA signaling regulator 2N): involved in, IEA
- PPIA (peptidylprolyl isomerase A): involved in, IEA

Further genes annotated to more specific terms (2):
- TRIM15 (tripartite motif containing 15)
- BST2 (bone marrow stromal cell antigen 2)
